Organism: Rattus norvegicus
Source: miEAA, GO Annotations indirect mature

microRNAs (2):
- rno-miR-181a-5p
- rno-let-7d-3p

microRNA set: cAMP response element binding (GO:0035497)
